Organism: Homo sapiens
Source: Harmonizome dataset COMPARTMENTS Text-mining Protein Localization Evidence Scores
Set type: cellular component
Association: protein-cellular component associations from automated text-mining of biomedical literature
Measurement: association by text-mining

Genes (17):
PLOD1, ARPP21, NME1-NME2, AIP, NME2, HACD3, DNPH1, RPL3, EFS, MGAM, GYPA, BFSP2, YME1L1, FUCA1, CLEC3A, CLEC2B, CLEC10A

Gene set: light-harvesting complex, core complex
Light harvesting complex associated with the reaction complex of photosynthetic purple bacteria. (Gene Ontology, GO_0030078)
